Organism: Homo sapiens
Source: TargetScanHuman 8.0
Method: default predictions from seed matches in 3' UTRs; a lower score predicts stronger repression

Cumulative weighted context++ score -0.4 or lower (7):
AMBN, PASD1, RNF168, RSPO3, SLC26A3, TMEM167B, WASL

Score from -0.4 to -0.2 (33):
PAPOLA, GPR85, COXFA4L3, EIF2AK2, DPP8, LUZP2, DYNLL2, HSPBAP1, PEA15, ERCC4, MED13, MTURN, RBMS1, CXXC5, DDR2, ZNF608, RAB33B, PARP8, ARF6, PRR14, STXBP4, RNF182, MEMO1, TBC1D19, PRPF19,
TRAF3, SRSF10, FUBP3, MSL2, FAM168B, ATXN7, ABHD2, ATP5F1A

Score weaker than -0.2, or not scored (88):
- AAK1 (AP2 associated kinase 1)
- ADNP (activity dependent neuroprotector homeobox)
- AHCYL2 (adenosylhomocysteinase like 2)
- AKT3 (AKT serine/threonine kinase 3)
- ANTXR2 (ANTXR cell adhesion molecule 2)
- ARMCX3 (armadillo repeat containing X-linked 3)
- ATAD1 (ATPase family AAA domain containing 1)
- BAMBI (BMP and activin membrane bound inhibitor)
- CACNA1G (calcium voltage-gated channel subunit alpha1 G)
- CCER1 (coiled-coil glutamate rich protein 1)
- CDH6 (cadherin 6)
- CERS6 (ceramide synthase 6)
- CHP1 (calcineurin like EF-hand protein 1)
- CNOT7 (CCR4-NOT transcription complex subunit 7)
- CTC1 (CST telomere replication complex component 1)
- DDX42 (DEAD-box helicase 42)
- DHX40 (DEAH-box helicase 40)
- DLL4 (delta like canonical Notch ligand 4)
- DTNA (dystrobrevin alpha)
- EFEMP1 (EGF-like fibulin extracellular matrix protein 1)
- EIF4E3 (eukaryotic translation initiation factor 4E family member 3)
- EIF4H (eukaryotic translation initiation factor 4H)
- ELF2 (E74 like ETS transcription factor 2)
- FAF2 (Fas associated factor family member 2)
- FAM227B (family with sequence similarity 227 member B)
- FBXO48 (F-box protein 48)
- FHL5 (four and a half LIM domains 5)
- FIRRM (FIGNL1 interacting regulator of recombination and mitosis)
- FMC1-LUC7L2 (FMC1-LUC7L2 readthrough)
- FOS (Fos proto-oncogene, AP-1 transcription factor subunit)
- FOXO3 (forkhead box O3)
- GAN (gigaxonin)
- GCFC2 (GC-rich sequence DNA-binding factor 2)
- GOPC (golgi associated PDZ and coiled-coil motif containing)
- GPRASP3 (G protein-coupled receptor associated sorting protein family member 3)
- HOXD11 (homeobox D11)
- INPP5E (inositol polyphosphate-5-phosphatase E)
- KDM5A (lysine demethylase 5A)
- KIAA0408 (KIAA0408)
- KPNA1 (karyopherin subunit alpha 1)
- LETMD1 (LETM1 domain containing 1)
- LUC7L2 (LUC7 like 2, pre-mRNA splicing factor)
- MARCHF6 (membrane associated ring-CH-type finger 6)
- MATR3 (matrin 3)
- MEIS1 (Meis homeobox 1)
- MEX3A (mex-3 RNA binding family member A)
- MGA (MAX dimerization protein MGA)
- NR3C2 (nuclear receptor subfamily 3 group C member 2)
- NUTF2 (nuclear transport factor 2)
- PAFAH1B2 (platelet activating factor acetylhydrolase 1b catalytic subunit 2)
- PAX5 (paired box 5)
- PDE7A (phosphodiesterase 7A)
- PER1 (period circadian regulator 1)
- PEX19 (peroxisomal biogenesis factor 19)
- PHF8 (PHD finger protein 8)
- PPARGC1B (PPARG coactivator 1 beta)
- RAD51D (RAD51 paralog D)
- RNF11 (ring finger protein 11)
- RNF216 (ring finger protein 216)
- SENP2 (SUMO specific peptidase 2)
- SERINC1 (serine incorporator 1)
- SETX (senataxin)
- SLC23A2 (solute carrier family 23 member 2)
- SLC24A2 (solute carrier family 24 member 2)
- SLC5A3 (solute carrier family 5 member 3)
- SLC8A1 (solute carrier family 8 member A1)
- SLC9A7 (solute carrier family 9 member A7)
- SMU1 (SMU1 DNA replication regulator and spliceosomal factor)
- SNX2 (sorting nexin 2)
- SPATA6 (spermatogenesis associated 6)
- SPRED1 (sprouty related EVH1 domain containing 1)
- SPRY3 (sprouty RTK signaling antagonist 3)
- SPTBN1 (spectrin beta, non-erythrocytic 1)
- SRSF1 (serine and arginine rich splicing factor 1)
- STX6 (syntaxin 6)
- TCERG1 (transcription elongation regulator 1)
- TIMM8A (translocase of inner mitochondrial membrane 8A)
- TMEM200C (transmembrane protein 200C)
- TOX4 (TOX high mobility group box family member 4)
- TRPC3 (transient receptor potential cation channel subfamily C member 3)
- TSC1 (TSC complex subunit 1)
- UBXN7 (UBX domain protein 7)
- UNKL (unk like zinc finger)
- USP15 (ubiquitin specific peptidase 15)
- ZBTB7B (zinc finger and BTB domain containing 7B)
- ZC3H12C (zinc finger CCCH-type containing 12C)
- ZC3H7B (zinc finger CCCH-type containing 7B)
- ZFP91 (ZFP91 zinc finger protein, atypical E3 ubiquitin ligase)

microRNA family: miR-28-3p (seed ACUAGAU)
Members: hsa-miR-28-3p CACUAGAUUGUGAGCUCCUGGA
